Organism: Homo sapiens
Source: miEAA, NPInter mature

microRNAs (4):
hsa-miR-615-3p, hsa-miR-1226-3p, hsa-miR-500a-3p, hsa-miR-501-3p

microRNA set: MCM2
